Organism: Caenorhabditis elegans
Source: Alliance of Genome Resources curated wild-type expression

Genes expressed here (50):
- ceh-18 (Homeobox protein ceh-18;POU domain protein): (L4 larva Ce, in situ reporter) PMID:32814896
- inx-1 (Innexin): (Nematoda Life Stage, in situ reporter) PMID:19621339
- srh-11 (Serpentine Receptor, class H): (Nematoda Life Stage, in situ reporter) PMID:29293491
- efn-2 (Ephrin RBD domain-containing protein): (Nematoda Life Stage, in situ reporter) PMID:23979582
- tab-1 (Homeobox domain-containing protein): (L4 larva Ce, expression assay) PMID:32814896; (Nematoda Life Stage, in situ reporter); 1 more
- ceh-89 (Homeodomain-only protein): (L4 larva Ce, expression assay) PMID:32814896
- tax-6 (Serine/threonine-protein phosphatase 2B catalytic subunit): (Nematoda Life Stage, in situ reporter) PMID:11879652
- rig-1 (neuRonal IGCAM): (Nematoda Life Stage, in situ reporter) PMID:19341471
- zag-1 (Zinc finger E-box-binding homeobox protein zag-1): (Nematoda Life Stage, in situ reporter) PMID:30291162; (L4 larva Ce, in situ reporter) PMID:32814896
- ceh-74 (Homeobox domain-containing protein): (L4 larva Ce, in situ reporter) PMID:32814896
- ceh-41 (Homeobox domain-containing protein): (L4 larva Ce, in situ reporter) PMID:32814896
- odr-2 (Homolog of Odr-2 (Two);Protein quiver;Protein sleepless): (Nematoda Life Stage, in situ reporter) PMID:33378642; (Nematoda Life Stage, in situ reporter) PMID:11139503
- npr-9 (Galanin-like G-protein coupled receptor npr-9): (Nematoda Life Stage, in situ reporter) PMID:18216257
- ceh-30 (Homeobox protein ceh-30): (L4 larva Ce, in situ reporter) PMID:32814896
- unc-42 (Homeobox protein unc-42): (Nematoda Life Stage, expression assay) PMID:34165428; (L4 larva Ce, expression assay) PMID:32814896
- ckr-1 (G-protein coupled receptors family 1 profile domain-containing protein): (Nematoda Life Stage, in situ reporter) PMID:34766905; (Nematoda Life Stage, in situ reporter) PMID:35139370
- ceh-20 (Homeobox protein ceh-20): (L4 larva Ce, expression assay) PMID:32814896
- eat-4 (Major facilitator superfamily (MFS) profile domain-containing protein;putative vesicular glutamate transporter eat-4): (Nematoda Life Stage, in situ reporter) PMID:33378642; (Nematoda Life Stage, in situ reporter) PMID:24243022
- lin-41 (Protein lin-41): (Nematoda Life Stage, expression assay) PMID:35622497
- aptf-1 (Transcription factor aptf-1): (Nematoda Life Stage, in situ reporter) PMID:24184105
- ceh-58 (Homeobox domain-containing protein): (L4 larva Ce, expression assay) PMID:32814896
- glr-1 (Glutamate receptor 1): (Nematoda Life Stage, in situ reporter) PMID:11222641; (Nematoda Life Stage, in situ reporter) PMID:33378642; 1 more
- hst-6 (Heparan-sulfate 6-O-sulfotransferase): (Nematoda Life Stage, in situ reporter) PMID:26976619
- ceh-39 (Homeobox protein ceh-39): (L4 larva Ce, in situ reporter) PMID:32814896
- ceh-38 (Homeobox protein ceh-38;One cut domain family member): (L4 larva Ce, in situ reporter) PMID:32814896
- mgl-2 (G-protein coupled receptors family 3 profile domain-containing protein): (Nematoda Life Stage, in situ reporter) PMID:31015396
- ncam-1 (NCAM (neural cell adhesion molecule) homolog): (Nematoda Life Stage, in situ reporter) PMID:19341471
- glr-2 (Glutamate receptor 2): (Nematoda Life Stage, in situ reporter) PMID:33378642; (Nematoda Life Stage, in situ reporter) PMID:15371514; 1 more
- snet-1 (Protein snet-1): (Nematoda Life Stage, in situ reporter) PMID:20929849
- ceh-21 (Homeobox protein ceh-21): (L4 larva Ce, in situ reporter) PMID:32814896
- ceh-44 (Homeobox protein cut-like ceh-44): (L4 larva Ce, expression assay) PMID:32814896
- ser-4 (G-protein coupled receptors family 1 profile domain-containing protein): (Nematoda Life Stage, in situ reporter) PMID:35254908; (Nematoda Life Stage, in situ reporter) PMID:23023001
- nlp-3 (Neuropeptide-Like Protein): (Nematoda Life Stage, in situ reporter) PMID:30677018
- rig-6 (Contactin rig-6): (Nematoda Life Stage, in situ reporter) PMID:19341471
- ceh-82 (Homeobox domain-containing protein): (L4 larva Ce, in situ reporter) PMID:32814896
- add-1 (Adducin-related protein 1;Class II aldolase/adducin N-terminal domain-containing protein): (Nematoda Life Stage, in situ reporter) PMID:22307086
- ceh-48 (One cut domain family member): (L4 larva Ce, in situ reporter) PMID:32814896
- exc-7 (RRM domain-containing protein): (newly molted young adult hermaphrodite Ce, expression assay) PMID:32550450
- mod-1 (Serotonin-gated chloride channel mod-1): (Nematoda Life Stage, in situ reporter) PMID:23023001; (Nematoda Life Stage, in situ reporter) PMID:19193891; 1 more
- ceh-100 (Homeobox domain-containing protein): (L4 larva Ce, expression assay) PMID:32814896
- wrk-1 (Ig-like domain-containing protein): (Nematoda Life Stage, in situ reporter) PMID:19341471
- lgc-38 (Gamma-aminobutyric acid receptor subunit beta): (Nematoda Life Stage, in situ reporter) PMID:27740909
- unc-62 (Homeobox protein unc-62): (L4 larva Ce, in situ reporter) PMID:32814896
- lim-7 (LIM/homeobox protein lim-7): (L4 larva Ce, in situ reporter) PMID:32814896
- glr-5 (GLutamate Receptor family (AMPA)): (Nematoda Life Stage, in situ reporter) PMID:30333484; (Nematoda Life Stage, in situ reporter) PMID:11222641
- zfh-2 (Zinc Finger and Homeobox;Zinc finger homeobox protein 4;Zinc finger protein): (L4 larva Ce, expression assay) PMID:32814896
- flp-20 (FMRF-Like Peptide): (Nematoda Life Stage, in situ reporter) PMID:15236235
- ceh-88 (Homeobox domain-containing protein): (L4 larva Ce, in situ reporter) PMID:32814896
- lgc-57 (Glycine receptor subunit beta-type 4): (Nematoda Life Stage, in situ reporter) PMID:33378642; (Nematoda Life Stage, in situ reporter)
- frpr-14 (G-protein coupled receptors family 1 profile domain-containing protein): (Nematoda Life Stage, in situ reporter) PMID:34741504

Structure: AIBL
Amphid interneuron
Identifier: WBbt:0003985
Parent terms: is a lateral ganglion left neuron; is a head neuron; is a AIB; is a embryonic cell
